ubiquitin-protein transferase activity
Bos taurus, Gene Ontology annotations

Catalysis of the transfer of ubiquitin from one protein to another via the reaction X-Ub + Y = Y-Ub + X, where both X-Ub and Y-Ub are covalent linkages.

Identifier: GO:0004842
Parent terms: is a ubiquitin-like protein transferase activity
Child terms with annotated genes: ubiquitin protein ligase activity (319); ubiquitin conjugating enzyme activity (53)
Aspect: molecular function
Evidence codes: IBA biological aspect of ancestor; IEA electronic annotation; ISS sequence or structural similarity

Genes annotated directly (10):
- RNF20 (ring finger protein 20): contributes to, ISS | enables, IEA
- RNF40 (ring finger protein 40): contributes to, IEA | enables, IEA
- KLHL21 (kelch like family member 21): contributes to, IEA; ISS
- UBE2B (ubiquitin conjugating enzyme E2 B): enables, ISS (has input UniProtKB:P35222)
- MAEA (macrophage erythroblast attacher, E3 ubiquitin ligase): contributes to, IBA | enables, IEA
- KLHL9 (kelch like family member 9): contributes to, IEA; ISS
- RMND5A (required for meiotic nuclear division 5 homolog A): contributes to, IBA | enables, IEA
- BRCA1 (BRCA1 DNA repair associated): enables, IEA; ISS; IBA
- RNF141 (ring finger protein 141): enables, IBA; IEA
- RNF168 (ring finger protein 168): enables, IEA; ISS; IBA

Genes annotated directly: enables, IBA (10):
- MARCHF2 (membrane associated ring-CH-type finger 2)
- MARCHF3 (membrane associated ring-CH-type finger 3)
- NSMCE1 (NSE1 homolog, SMC5-SMC6 complex component)
- RNF113A (ring finger protein 113A)
- RNF146 (ring finger protein 146)
- RNF146A
- RNF169 (ring finger protein 169)
- RNF214 (ring finger protein 214)
- TRIM36 (tripartite motif containing 36)
- TTC3 (tetratricopeptide repeat domain 3)

Genes annotated directly: enables, IEA (124):
HERC2, AMFR, TOPORS, RNF144B, RBCK1, HECW1, TRIM33, RBBP6, RNF14, UBE3B, UBE3A, CBLC, SIAH2, RNF43, RNF208, RMND5B, WWP2, UBE2D4, WDSUB1, CNOT4, RLIM, HECTD1, ITCH, RNF167, PPIL2,
LOC532022, ANAPC11, UBR3, RNF144A, RNF19B, RC3H1, SMURF2, ZFP91, UBE2O, ANKIB1, AREL1, UBE4B, NSMCE2, TRIM32, STUB1, RNF151, FBXO11, LOC785287, SHPRH, HERC1, RNF157, RNF6, BIRC3, FANCL, UBE2Q1,
RNF185, OBI1, LRSAM1, LOC521092, RSPRY1, LTN1, MDM2, RNF152, BIRC2, UBR5, ZSWIM2, BRAP, WWP1, CBL, MIB1, TRIM68, NEDD4L, ARIH2, RFWD3, RNF31, NHLRC1, TRIM24, RAG1, TRIM65, TRIM62,
A0AAA9TGT8, RNF139, ZNRF3, TNFAIP3, BIRC6, RNF8, TRIM23, TRIM28, HECTD4, SMURF1, HERC5, UBE3C, HECW2, TRIP12, MIB2, HUWE1, NEDD4, RNF181, PDZRN3, UBR1, TRIM3, HERC6, UBE2A, MUL1, RNF125,
CBLB, PRKN, MYLIP, UBE4A, F6R8Z4, UHRF2, UBOX5, HERC3, FBXO4, HECTD2, G2E3, RNF217, RNF19A, HERC4, DTX3L, MGRN1, BIRC7, TRIM47, A0A3Q1M862, RBX1, A0ABI0NQ81, TRIM69, RNF7, MARCHF6

Genes annotated directly: enables, IEA; IBA (10):
A0A3Q1M257 HECTD3 LOC512869 MARCHF11 MARCHF4 MARCHF9 PRPF19 RNF103 RNF123 TRAF2

Genes annotated directly: contributes to, IEA (7):
BARD1, CUL3, DDB2, DTL, FBXL3, KLHL42, RNF2

Genes annotated directly: enables, IEA; ISS (9):
- ARIH1 (ariadne RBR E3 ubiquitin protein ligase 1)
- FBXL14 (F-box and leucine rich repeat protein 14)
- HACE1 (HECT domain and ankyrin repeat containing E3 ubiquitin protein ligase 1)
- RNF186 (ring finger protein 186)
- RNF220 (ring finger protein 220)
- RNF25 (ring finger protein 25)
- TRAF6 (TNF receptor associated factor 6)
- TRIM17 (tripartite motif containing 17)
- TRIM2 (tripartite motif containing 2)

Genes annotated directly: enables, ISS; IEA (6):
UBE2D2 UBE2Q2 ZNRF1 RNF13 UBE2H TRIM11

Genes annotated directly: enables, ISS (16):
- MARCHF8 (membrane associated ring-CH-type finger 8)
- TRIM71 (tripartite motif containing 71)
- UHRF1 (ubiquitin like with PHD and ring finger domains 1)
- PAX6 (paired box 6)
- TRIM21 (tripartite motif containing 21)
- UBE2D1 (ubiquitin conjugating enzyme E2 D1)
- UBE2E3 (ubiquitin conjugating enzyme E2 E3)
- UBE2D3 (ubiquitin conjugating enzyme E2 D3)
- UBE2G2 (ubiquitin conjugating enzyme E2 G2)
- SOD1 (superoxide dismutase 1)
- UBE2N (ubiquitin conjugating enzyme E2 N)
- UBE2L3 (ubiquitin conjugating enzyme E2 L3)
- UBE2M (ubiquitin conjugating enzyme E2 M)
- UBE2T (ubiquitin conjugating enzyme E2 T)
- UBE2K (ubiquitin conjugating enzyme E2 K)
- UBE2W (ubiquitin conjugating enzyme E2 W)

Genes annotated directly: contributes to, ISS (4):
- KLHL13 (kelch like family member 13)
- KLHL20 (kelch like family member 20)
- UBE2C (ubiquitin conjugating enzyme E2 C)
- UBE2S (ubiquitin conjugating enzyme E2 S)

Further genes annotated to more specific terms (202):
A0ABI0NJY2, A0ABI0NKS0, A0ABI0NPC8, A0ABI0NQ27, A0ABI0NQA7, A0ABI0NQX3, A0ABI0NRL8, A0ABI0NT54, A0ABI0NTA3, A0ABI0NTM1, A0ABI0NWT2, A0ABI0NX61, A0ABI0NXN0, A0ABI0NYK2, A0ABI0P0A9, A0ABI0P106, A0ABI0P295, A0ABI0P3D9, A0ABI0P4F8, A0ABI0P5Q2, A0ABI0P6T5, AKTIP, ANAPC10, ARK2C, ARK2N,
ARMC5, ASB1, BFAR, BSPRY, BTRC, C26H10orf90, CBLL1, CDC34, CHFR, COP1, CUL4A, DCST1, DTX1, DTX2, DTX3, DTX4, DZIP3, E1BKE6, E4F1, F1MFJ1, F1MKA7, FBXO2, FBXO30, FBXO40, FBXO6,
G5E5K7, GID4, HDAC6, HLTF, JADE2, KCMF1, LNX1, LOC100336539, LOC101906182, LOC132345506, LOC508086, LOC516599, LOC520034, LOC786377, LOC786995, LONRF1, MARCHF1, MARCHF10, MARCHF5, MARCHF7, MDM4, MEX3C, MID1, MID2, MKRN1,
MKRN2, MKRN3, MSL2, MYCBP2, NCCRP1, NEURL1, NEURL1B, NEURL2, NEURL3, NFX1, NOSIP, PCGF3, PCGF5, PELI1, PELI2, PELI3, PEX10, PEX2, PHF7, PIAS4, PJA1, PJA2, RAD18, RAD54L2, RC3H2,
RCHY1, RFFL, RING1, RNF10, RNF11, RNF111, RNF112, RNF114, RNF115, RNF122, RNF126, RNF128, RNF130, RNF135, RNF138, RNF145, RNF148, RNF150, RNF166, RNF170, RNF175, RNF180, RNF182, RNF183, RNF215,
RNF216, RNF227, RNF228, RNF26, RNF34, RNF39, RNF4, RNF41, RNF5, RNFT1, RNFT2, SH3RF1, SH3RF2, SH3RF3, SHARPIN, SIAH1, SIAH3, SYVN1, TMEM129, TRAF3, TRAF3IP2, TRAF4, TRAF5, TRAF7, TRIM10,
TRIM13, TRIM15, TRIM25, TRIM26, TRIM27, TRIM35, TRIM37, TRIM38, TRIM39, TRIM4, TRIM41, TRIM44, TRIM45, TRIM5, TRIM50, TRIM52, TRIM54, TRIM55, TRIM56, TRIM58, TRIM59, TRIM6, TRIM63, TRIM64, TRIM66,
TRIM7, TRIM72, TRIM8, TRIM9, TRIML1, TRIML2, UBE2E1, UBE2E2, UBE2G1, UBE2J1, UBE2J2, UBE2L6, UBE2QL1, UBE2R2, UBE2U, UBE2Z, UBE3D, UBR2, UBR4, UBR7, WDR24, WSB1, XIAP, ZNF598, ZNFX1,
ZNRF2, ZNRF4
